Organism: Homo sapiens
Source: Enrichr library DisGeNET
Set type: genes associated with a disease
Resource: https://www.disgenet.org

Genes (158):
ACVR1, AMER1, ANKRD11, ATR, ATRIP, B3GLCT, BAZ1B, BCOR, BCR, BHLHA9, BLM, BMP2, BMPR1B, BRAF, CANT1, CCNQ, CD96, CDC45, CDC6, CDKL5, CDT1, CENPE, CEP152, CITED2, CKAP2L,
CLIP2, COL11A1, CPAP, CREBBP, CRKL, CUL4B, CUL7, DACT1, DEAF1, DMD, DPAGT1, DVL1, DVL3, EFNB1, EIF4A3, ELN, EMG1, EP300, ESCO2, EVC, EVC2, FGD1, FGF10, FGFR2, FGFR3,
FLII, FLNB, FOXG1, FZD2, GABBR2, GABRD, GATA4, GATA5, GATA6, GDF1, GDF5, GJA1, GJA5, GMNN, GPC3, GPC4, GTF2I, GTF2IRD1, H19, HDAC4, HDAC8, HOXA11, HOXA13, HOXD13, IGF1,
IGF2, IHH, IQSEC2, JAG1, KAT6B, KCNAB2, KCNJ2, KIF7, KMT2A, KPTN, L1CAM, LIG4, LIMK1, LMBR1, LMX1B, MAPK1, MASP1, MBD5, MECOM, MECP2, NAA10, NIPBL, NKX2-5, NKX2-6, NSUN2,
NTNG1, NXN, OFD1, ORC1, ORC4, ORC6, PCNT, PIGL, PIGN, PITX1, PLK4, PQBP1, PRDM16, PTH1R, RAB18, RAB23, RAD21, RAI1, RB1, RBBP8, RBM8A, RERE, RFC2, RNU4ATAC, ROR2,
SALL1, SETD5, SH3PXD2B, SHANK3, SHH, SHOX, SKI, SLC26A2, SMC1A, SMC3, SMOC1, SNRPB, SPECC1L, SRCAP, STXBP1, TBL2, TBX1, TBX15, TFAP2A, TFAP2B, TGDS, TRAIP, TRAPPC9, TRPS1, TWIST1,
UBE3A, UBE3B, UBR1, VPS13B, WNT5A, XYLT1, ZC4H2, ZFPM2

Gene list: Clinodactyly of the 5th finger
